# ARID5B (AT-rich interaction domain 5B)

Organism: Homo sapiens
Source: ChEA3 tissue library, all tissues
Content: genes co-expressed with the factor in samples of this tissue

Co-expressed genes (300):
AXL, FAM114A1, DDAH1, CAPZA1, RBMS3, C1orf198, FGF7, DDR2, SEC22B, KDELR3, SAR1A, CALD1, MIER1, FNIP1, FKBP9, C6orf62, CSNK1A1, CD3G, TMEM263, BICC1, UGCG, NNMT, CHP1, DOCK5, CFL2,
CALU, STAT2, SCUBE3, DSEL, RWDD2B, TOB1, PPP1CB, PTEN, BNC2, DNAJC3, TNFRSF11B, BCL10, ATL3, MIDEAS, RDH10, CACUL1, TTC39C, CTTN, SRPRB, DUSP10, ARF6, HERC4, SLC30A7, BLOC1S3, PSG5,
REEP3, B4GALT1, SAR1B, SLC16A4, SELENOM, TBX15, CRISPLD2, THAP5, REV3L, GOLGA3, RND3, RAB21, IAH1, MRPL37P1, LAMP2, CLMP, TOR1AIP2, FAM76A, ZFX, USP53, STK17B, BDKRB1, TCF23, CDC42EP3, TBL1XR1,
BROX, ARSJ, CD44, PDGFC, SLC30A4, EPS8, SEC31A, FAS, CRIM1, UBE2B, RP3-509L4.3, ANXA2, ELL2, AL365202.1, NUDT19, SENP5, TRBV7-8, ALDH1L2, FAM32BP, PRXL2C, ADAMTS1, LINC02694, GLT8D2, HERPUD1, ITGB8,
CBLB, MYLK, RP11-745A24.1, SPATA1, WNT5A, PRDM1, DAB2, DYNLT3, SNTB2, ZBTB20, HS3ST3B1, DNAJC16, UBE4A, LAX1, CCDC80, LAYN, EPG5, ANXA5, FOXL2NB, RP11-644F5.10, TMEM33, TRA2A, ARIH1, SGCB, R3HDM2,
SRSF6, ZNF331, RP11-404P21.8, FHL2, LCLAT1, CDC42BPA, AP5S1, RO60, ITCH, GXYLT2, RP11-611O2.3, RP11-453N18.1, GPX8, ZC3HAV1, CDC42SE2, RP11-511H9.3, YIPF5, LMO7DN, HTR2B, PARVA, PPP2R5C, RIN2, TENT5A, XRRA1, RP11-211A18.2,
PIP4K2A, ANKRD28, MAPK1IP1L, SLC38A2, MDM4, RP11-330C7.3, TSPYL1, CDH11, ULBP1, PCDHGA8, PDE5A, MPZL3, ZNF451, ZNF442, SUMO2P8, EEF1AKMT3, SAT1, PAFAH1B2, PSG10P, PDXDC2P, SRGAP2B, SLC30A2, ATXN1, VGLL3, LUM,
BNIP2, SLC41A2, RP11-15E18.5, OPN1SW, GPATCH2, ARHGAP1, DCN, SP100, KRTAP1-5, CTD-2525I3.8, ZBTB38, GABPB2, ZNF570, CARMIL1, SEMA5A, GLRA1, TBC1D19, ZMAT3, RP11-697E2.10, TRAV13-2, CHRM2, BDNF, APOL2, ADAMTS5, ZNF557,
FGF5, TBX5, RP11-532F6.2, TWSG1, GSTO2, SPATA17, EEA1, TRAPPC2, DCUN1D3, GDAP2, PPP1R12A, MFAP5, EIF5A2, PTPRQ, TRIP11, RAD52, THBS1, UEVLD, NGF, NABP1, RP11-536L3.4, TGFB1I1, ALG14, BCL2L14, GCNA,
TTC4P1, NXNL2, LPP, RP11-793H13.12, AAK1, PLA2R1, RNF152, RECK, LSM12, VMP1, ABCA6, DIPK1A, TARS3, LIMA1, PALLD, SLC35F5, CDK15, ZBTB43, AEBP2, CEMIP, NF2, PDE6A, THUMPD1, SRGAP2C, FAM171B,
RP11-386I23.1, RP11-628J14.1, POU5F2, BAG2, FRMD6, ITPRIPL2, RHOH, RP11-613C6.4, EGR1, COLGALT1, RP11-665C16.1, RAB3B, RP11-60E8.4, FBN1, KLHL28, CA5B, ATP2B4, AOPEP, TXLNA, ZNF37A, TMED4, ITK, TRBV24-1, STRC, CABP4,
LHFPL5, GOLGB1, GGNBP1, LMO7, LGALS1, LPIN3, RGS1, INSL6, PRKCA, MEIS1, RUBCN, GOLIM4, HAPSTR1, RP11-23E10.4, PGM3, EIF4EP1, MSRB3, AP002962.1, ARSG, CDH6, PRDM2, AP1B1P1, OSR2, GPLD1, TLCD2
